Organism: Rattus norvegicus
Source: Rat Genome Database disease ontology annotations
Evidence codes: ISO sequence orthology

Genes annotated directly (3):
- Adgrv1 (adhesion G protein-coupled receptor V1): ISO from ClinVar PMID:14740321
- Cnksr1 (connector enhancer of kinase suppressor of Ras 1): ISO from ClinVar PMID:25741868
- Pdzd7 (PDZ domain containing 7): ISO from ClinVar PMID:20440071

Disease: Usher Syndrome Type 2B
Identifier: DOID:9001128
Synonyms: Usher Syndrome Type IIB
Parent terms: is a Usher syndrome type 2
